# non-syndromic intellectual disability

Organism: Mus musculus
Source: Alliance of Genome Resources disease annotations
Evidence codes: IEA electronic annotation

An intellectual disability that is characterized by the absence of associated medical and behavioral signs and symptoms.

Associated genes (2):
- Tecr (trans-2,3-enoyl-CoA reductase): implicated via orthology, IEA based on TSC13 (Sce)
- Tecrl (trans-2,3-enoyl-CoA reductase-like): implicated via orthology, IEA based on TSC13 (Sce)

Further genes annotated to more specific terms (34):
Acsl3, Acsl4, Alx4, Arx, Brwd3, Cstf2, Dlg3, Fgd1, Fgf13, Frmpd4, Ftsj1, Gdi1, Huwe1, Il1rapl1, Iqsec2, Kif4, Klhl15, Mid2, Nexmif, Ogt, Pak3, Rab39b, Rps6ka3, Slitrk2, Srpk3,
Steep1, Syn1, Syp, Thada, Tspan7, Usp27x, Usp9x, Zfp711, Zmym3

Identifier: DOID:0050889
Parent terms: is a intellectual disability
Child terms with annotated genes: non-syndromic X-linked intellectual disability (34)
